Structure: dorsal larval melanophore stripe
Species: Danio rerio
Database: Alliance of Genome Resources curated wild-type expression
Description: A larval melanophore stripe that forms a band extending from the head to the tail along the dorsal apex of the myotomes.
Identifier: ZFA:0005221
Parent terms: is a larval melanophore stripe
Aspect: zebrafish anatomy

Genes expressed here (2):
- kita (KIT proto-oncogene, receptor tyrosine kinase a): (Larval:Days 7-13, RNA in situ) PMID:10393121
- lypc (ly6 domain containing, pigment cell): (Larval:Protruding-mouth, RNA in situ) PMID:26278158
